Organism: Candida dubliniensis CD36
Source: Gene Ontology annotations
Aspect: biological process
Evidence codes: IEA electronic annotation

Genes annotated directly: acts upstream of or within, IEA (4):
CD36_60860, CD36_86140, CD36_86310, TRX1

GO term: hydrogen peroxide catabolic process
The chemical reactions and pathways resulting in the breakdown of hydrogen peroxide (H2O2).
Identifier: GO:0042744
Synonyms: H2O2 catabolic process; hydrogen peroxide breakdown; hydrogen peroxide catabolism; hydrogen peroxide degradation
Parent terms: is a catabolic process; is a hydrogen peroxide metabolic process
